Organism: Canis lupus familiaris
Source: Gene Ontology annotations
Aspect: molecular function
Evidence codes: IBA biological aspect of ancestor; IEA electronic annotation; ISS sequence or structural similarity

Genes annotated directly (7):
- NLK (nemo like kinase): enables, ISS; IBA; IEA
- PRKDC (protein kinase, DNA-activated, catalytic subunit): enables, IEA; IBA; ISS
- PRKACA (protein kinase cAMP-activated catalytic subunit alpha): enables, IEA; ISS
- RPTOR (regulatory associated protein of MTOR complex 1): contributes to, IEA
- MLST8 (MTOR associated protein, LST8 homolog): contributes to, IEA
- PRKCD (protein kinase C delta): enables, IEA; IBA; ISS
- MASTL: enables, IEA; IBA; ISS

Genes annotated directly: enables, IEA (242):
A0A8I3MLJ8, A0A8I3MLK3, A0A8I3N1C2, A0A8I3NBX2, A0A8I3NJ33, A0A8I3PAP6, A0A8I3PVD0, A0A8I3PXJ2, A0A8I3S2J3, ABL1, ACVR1, ACVR1B, ACVR1C, ACVR2A, ACVR2B, ACVRL1, AKT1, AKT2, ALPK2, ALPK3, ANKK1, ARAF, AURKA, AURKB, AURKC,
BCKDK, BCR, BMPR1A, BMPR1B, BMPR2, BRAF, BRD2, BRSK1, BRSK2, BUB1, BUB1B, CAMK1, CAMK1D, CAMK1G, CAMK2A, CAMK2B, CAMK2D, CAMK2G, CAMK4, CAMKK1, CAMKK2, CASK, CDC42BPA, CDC42BPB, CDK1,
CDK10, CDK12, CDK13, CDK14, CDK15, CDK17, CDK18, CDK19, CDK2, CDK3, CDK4, CDK5, CDK6, CDK7, CDK8, CDK9, CDKL1, CDKL5, CHEK1, CIITA, CIT, CPNE3, CSNK1A1, CSNK1D, CSNK1G1,
CSNK1G3, CSNK2A2, DAPK1, DCAF1, DCLK1, DIPK1C, DSTYK, DYRK1B, DYRK3, EEF2K, EIF2AK1, EIF2AK2, EIF2AK3, FASTK, GAK, GRK1, GRK2, GRK3, GRK4, GRK5, GRK6, GRK7, GSK3B, HASPIN, HIPK1,
HIPK3, ILK, IRAK1, IRAK4, KALRN, KSR1, KSR2, LIMK2, LMTK1, LMTK2, LMTK3, LOC100684434, LOC119867156, LOC119876011, LOC119881670, LOC120285835, LOC484191, LRRK1, LRRK2, MAP2K1, MAP2K2, MAP2K3, MAP2K4, MAP2K5, MAP2K6,
MAP2K7, MAP3K10, MAP3K11, MAP3K12, MAP3K14, MAP3K15, MAP3K19, MAP3K20, MAP3K21, MAP3K4, MAP3K5, MAP3K6, MAP3K7, MAP3K8, MAP3K9, MAP4K2, MAP4K3, MAP4K5, MAPK10, MAPK4, MAPK8, MAPK9, MAPKAPK2, MAPKAPK3, MAPKAPK5,
MARK1, MARK2, MARK3, MARK4, MINK1, MKNK1, MKNK2, MYLK, MYLK2, MYLK3, MYLK4, NEK1, NEK11, NEK4, NEK6, NME1, NME7, PAK1, PAK2, PAK4, PDIK1L, PDK3, PGK1, PHKG2, PIK3CA,
PIK3CB, PIK3CG, PIKFYVE, PKMYT1, PKN1, PKN2, PLK2, PLK4, PNCK, PRKACB, PRKCA, PRKCQ, PRKG1, PRKG2, PRKX, PSKH1, RAF1, RIOK2, RIPK1, RIPK2, RIPK3, RIPK4, ROCK1, ROCK2, RPS6KA1,
RPS6KA2, RPS6KA3, RPS6KA6, RPS6KB2, SIK1, SIK3, SLK, SPEG, SRPK1, SRPK2, STK16, STK17A, STK24, STK32C, STK36, STK38L, STK4, STK40, SYK, TAF1, TAOK1, TAOK3, TBK1, TGFBR1, TGFBR2,
TLK1, TLK2, TNIK, TNK1, TNK2, TNNI3K, TOP1, TRPM6, TRPM7, TSSK5, TTBK1, TTK, TTN, UHMK1, VRK1, WEE1, WEE2

Genes annotated directly: enables, IEA; IBA (134):
- A0A8I3MQV0
- A0A8I3NHW4
- A0A8I3PNN9
- A0A8I3RYJ4
- A0A8I3SCQ1
- AAK1 (AP2 associated kinase 1)
- AKT3
- ALPK1 (alpha kinase 1)
- ATM
- ATR
- BMP2K (BMP2 inducible kinase)
- CDC42BPG (CDC42 binding protein kinase gamma)
- CDC7 (cell division cycle 7)
- CDK11 (cyclin dependent kinase 11)
- CDKL2 (cyclin dependent kinase like 2)
- CDKL3 (cyclin dependent kinase like 3)
- CDKL4 (cyclin dependent kinase like 4)
- CHEK2 (checkpoint kinase 2)
- CHUK (component of inhibitor of nuclear factor kappa B kinase complex)
- CILK1 (ciliogenesis associated kinase 1)
- CLK1 (CDC like kinase 1)
- CLK2 (CDC like kinase 2)
- CLK3 (CDC like kinase 3)
- CLK4 (CDC like kinase 4)
- CSNK1G2 (casein kinase 1 gamma 2)
- CSNK2A1 (casein kinase 2 alpha 1)
- DAPK2 (death associated protein kinase 2)
- DAPK3 (death associated protein kinase 3)
- DCLK2 (doublecortin like kinase 2)
- DMPK (DM1 protein kinase)
- DYRK1A (dual specificity tyrosine phosphorylation regulated kinase 1A)
- DYRK2 (dual specificity tyrosine phosphorylation regulated kinase 2)
- DYRK4 (dual specificity tyrosine phosphorylation regulated kinase 4)
- ERN1 (endoplasmic reticulum to nucleus signaling 1)
- ERN2 (endoplasmic reticulum to nucleus signaling 2)
- GSK3A (glycogen synthase kinase 3 alpha)
- HIPK2 (homeodomain interacting protein kinase 2)
- HIPK4 (homeodomain interacting protein kinase 4)
- HUNK (hormonally up-regulated Neu-associated kinase)
- IKBKB (inhibitor of nuclear factor kappa B kinase subunit beta)
- LATS1 (large tumor suppressor kinase 1)
- LATS2 (large tumor suppressor kinase 2)
- LIMK1 (LIM domain kinase 1)
- MAK (male germ cell associated kinase)
- MAP3K1 (mitogen-activated protein kinase kinase kinase 1)
- MAP3K13 (mitogen-activated protein kinase kinase kinase 13)
- MAP4K4 (mitogen-activated protein kinase kinase kinase kinase 4)
- MAPK1 (mitogen-activated protein kinase 1)
- MAPK3 (mitogen-activated protein kinase 3)
- MAPK6 (mitogen-activated protein kinase 6)
- MAPK7 (mitogen-activated protein kinase 7)
- MAST1
- MAST2
- MAST3
- MAST4
- MELK (maternal embryonic leucine zipper kinase)
- MOK (MOK protein kinase)
- MOS
- MTOR (mechanistic target of rapamycin kinase)
- MYO3A (myosin IIIA)
- MYO3B (myosin IIIB)
- NEK10 (NIMA related kinase 10)
- NEK2 (NIMA related kinase 2)
- NEK7 (NIMA related kinase 7)
- NEK8 (NIMA related kinase 8)
- NEK9 (NIMA related kinase 9)
- NIM1K
- NUAK1 (NUAK family kinase 1)
- NUAK2 (NUAK family kinase 2)
- OXSR1 (oxidative stress responsive kinase 1)
- PAK5 (p21 (RAC1) activated kinase 5)
- PAK6 (p21 (RAC1) activated kinase 6)
- PASK
- PBK (PDZ binding kinase)
- PDPK1 (3-phosphoinositide dependent protein kinase 1)
- PHKG1 (phosphorylase kinase catalytic subunit gamma 1)
- PIK3R4 (phosphoinositide-3-kinase regulatory subunit 4)
- PIM2
- PIM3
- PINK1 (PTEN induced kinase 1)
- PKN3 (protein kinase N3)
- PLK1 (polo like kinase 1)
- PLK3 (polo like kinase 3)
- PRKAA1 (protein kinase AMP-activated catalytic subunit alpha 1)
- PRKAA2 (protein kinase AMP-activated catalytic subunit alpha 2)
- PRKCB (protein kinase C beta)
- PRKCE (protein kinase C epsilon)
- PRKCG (protein kinase C gamma)
- PRKCH (protein kinase C eta)
- PRKCI (protein kinase C iota)
- PRKCZ (protein kinase C zeta)
- PRKD1 (protein kinase D1)
- PRKD2 (protein kinase D2)
- PRKD3 (protein kinase D3)
- PRP4K (pre-mRNA processing factor kinase PRP4K)
- PSKH2
- RIOK1 (RIO kinase 1)
- RIOK3 (RIO kinase 3)
- RPS6KA5 (ribosomal protein S6 kinase A5)
- RPS6KB1 (ribosomal protein S6 kinase B1)
- SBK1 (SH3 domain binding kinase 1)
- SBK2 (SH3 domain binding kinase family member 2)
- SGK1 (serum/glucocorticoid regulated kinase 1)
- SGK2 (serum/glucocorticoid regulated kinase 2)
- SGK3 (serum/glucocorticoid regulated kinase family, member 3)
- SMG1 (SMG1 nonsense mediated mRNA decay associated PI3K related kinase)
- SNRK (SNF related kinase)
- SRPK3 (SRSF protein kinase 3)
- STK10
- STK11
- STK17B
- STK25
- STK26
- STK3
- STK32A
- STK32B
- STK33
- STK38
- STK39
- TAOK2 (TAO kinase 2)
- TP53RK (TP53 regulating kinase)
- TSSK1
- TSSK2
- TSSK3
- TSSK4
- TSSK6
- TTBK2 (tau tubulin kinase 2)
- ULK1 (unc-51 like autophagy activating kinase 1)
- ULK2 (unc-51 like autophagy activating kinase 2)
- ULK3 (unc-51 like kinase 3)
- VRK2
- WNK1 (WNK lysine deficient protein kinase 1)
- WNK2 (WNK lysine deficient protein kinase 2)
- WNK4 (WNK lysine deficient protein kinase 4)

Genes annotated directly: enables, IBA (7):
MAP3K2, MAP3K3, FJX1, STK31, MAPK11, MAPK15, MAPK14

Genes annotated directly: enables, IBA; IEA (9):
- TESK1 (testis associated actin remodelling kinase 1)
- HTATIP2 (HIV-1 Tat interactive protein 2)
- MAPK12 (mitogen-activated protein kinase 12)
- MAPK13 (mitogen-activated protein kinase 13)
- STKLD1
- IKBKE (inhibitor of nuclear factor kappa B kinase subunit epsilon)
- FAM20C (FAM20C golgi associated secretory pathway kinase)
- TESK2 (testis associated actin remodelling kinase 2)
- A0A8I3PRA2

Further genes annotated to more specific terms (10):
- CCND3 (cyclin D3)
- CCNK (cyclin K)
- DGKQ (diacylglycerol kinase theta)
- LOC102152602 (uncharacterized LOC102152602)
- LOC102154767 (lymphocyte antigen 6G6e-like)
- PDK1 (pyruvate dehydrogenase kinase 1)
- PDK2 (pyruvate dehydrogenase kinase 2)
- PDK4 (pyruvate dehydrogenase kinase 4)
- PRKAG3 (protein kinase AMP-activated non-catalytic subunit gamma 3)
- TGFBR3 (transforming growth factor beta receptor 3)

GO term: protein serine/threonine kinase activity
Catalysis of the reactions: ATP + protein serine = ADP + protein serine phosphate, and ATP + protein threonine = ADP + protein threonine phosphate.
Identifier: GO:0004674
Parent terms: is a protein kinase activity
Child terms with annotated genes: transmembrane receptor protein serine/threonine kinase activity (14); 3-phosphoinositide-dependent protein kinase activity (1); DNA-dependent protein kinase activity (2); AMP-activated protein kinase activity (3); calcium/calmodulin-dependent protein kinase activity (18); myosin light chain kinase activity (4); cyclic nucleotide-dependent protein kinase activity (5); cyclin-dependent protein serine/threonine kinase activity (28); eukaryotic translation initiation factor 2alpha kinase activity (3); diacylglycerol-dependent serine/threonine kinase activity (16); G protein-coupled receptor kinase activity (10); MAP kinase activity (16); MAP kinase kinase kinase activity (24); ribosomal protein S6 kinase activity (2); pyruvate dehydrogenase (acetyl-transferring) kinase activity (5); MAP kinase kinase kinase kinase activity (4); RNA polymerase II CTD heptapeptide repeat kinase activity (10); IkappaB kinase activity (3); calcium-dependent protein serine/threonine kinase activity (6); GTP-dependent protein kinase activity (1); histone H3S10 kinase activity (1); histone H3T6 kinase activity (1); histone H2AXS139 kinase activity (3); histone H3S28 kinase activity (1); histone H2AS1 kinase activity (1); [hydroxymethylglutaryl-CoA reductase (NADPH)] kinase activity (2); [3-methyl-2-oxobutanoate dehydrogenase (acetyl-transferring)] kinase activity (1); tau-protein kinase activity (22); histone H3T3 kinase activity (1); Rho-dependent protein serine/threonine kinase activity (2); histone H1-4S187 kinase activity (1); histone H1-4S35 kinase activity (1); histone H2BS36 kinase activity (2); histone H3T45 kinase activity (1); histone H2AT120 kinase activity (1)
